Organism: Homo sapiens
Source: Enrichr library Rummagene transcription factors
Set type: gene sets mined from supplementary tables of open-access papers
Resource: https://rummagene.com/

Genes (19):
- IL7 (interleukin 7)
- CXCL1 (C-X-C motif chemokine ligand 1)
- CXCL10 (C-X-C motif chemokine ligand 10)
- CCL5 (C-C motif chemokine ligand 5)
- MIF (macrophage migration inhibitory factor)
- HGF (hepatocyte growth factor)
- VEGFA (vascular endothelial growth factor A)
- IL6 (interleukin 6)
- TNFSF10 (TNF superfamily member 10)
- CCL27 (C-C motif chemokine ligand 27)
- CXCL2 (C-X-C motif chemokine ligand 2)
- CCL7 (C-C motif chemokine ligand 7)
- IL18 (interleukin 18)
- CCL2 (C-C motif chemokine ligand 2)
- KITLG (KIT ligand)
- CSF1 (colony stimulating factor 1)
- IL1RN (interleukin 1 receptor antagonist)
- CXCL3 (C-X-C motif chemokine ligand 3)
- CXCL9 (C-X-C motif chemokine ligand 9)

Gene list: PMC10247976-Table 1.xlsx-Table S3-Supplementary Table 3 MR Results Based On The cis-pQTL Instruments NR3C2
Study: PMC10247976
